# Zinc finger, GRF-type

Organism: Homo sapiens
Source: Harmonizome dataset InterPro Predicted Protein Domain Annotations
Set type: protein domain
Association: protein-protein domain associations by sequence similarity to domain signatures
Measurement: association by computational motif search

Genes (7):
- ZGRF1 (zinc finger GRF-type containing 1)
- NEIL3 (nei like DNA glycosylase 3)
- APEX2 (apurinic/apyrimidinic endodeoxyribonuclease 2)
- TTF2 (transcription termination factor 2)
- TOP3A (DNA topoisomerase III alpha)
- ZCCHC4 (zinc finger CCHC-type containing 4)
- ERI2 (ERI1 exoribonuclease family member 2)

Link: https://www.ebi.ac.uk/interpro/entry/IPR010666
